Organism: Homo sapiens
Source: Harmonizome dataset PFOCR Pathway Figure Associations 2023
Set type: pathway

Genes (11):
- INCA1 (inhibitor of CDK, cyclin A1 interacting protein 1)
- LCAT (lecithin-cholesterol acyltransferase)
- RBM4 (RNA binding motif protein 4)
- RNASE3 (ribonuclease A family member 3)
- SELPLG (selectin P ligand)
- SERPINA3 (serpin family A member 3)
- SERPINB1 (serpin family B member 1)
- SERPINB13 (serpin family B member 13)
- STAR (steroidogenic acute regulatory protein)
- TEF (TEF transcription factor, PAR bZIP family member)
- TFPI (tissue factor pathway inhibitor)

Gene set: PMC3004338__F4
Ingenuity Pathway Analysis (IPA) of differentially expressed genes between 24 DSS and 56 uncomplicated dengue patients (Pathway Figure Optical Character Recognition, )
Study: PMC3004338
Link: https://pfocr.wikipathways.org/figures/PMC3004338__F4.html
